# T follicular helper(Tfh) cell, Salivary gland

Organism: Homo sapiens
Source: CellMarker 2.0
Tissue: Salivary gland
Condition: normal

Marker genes (5):
- BCL6 (BCL6 transcription repressor): experiment (PMID 32963045)
- CD4 (CD4 molecule): experiment (PMID 32963045)
- CXCR5 (C-X-C motif chemokine receptor 5): experiment (PMID 32963045)
- ICOS (inducible T cell costimulator): experiment (PMID 32963045)
- PDCD1 (programmed cell death 1): reported as PD-1; experiment (PMID 32963045)

Cell Ontology: CL:0002038
Papers: Unique expansion of IL-21+ Tfh and Tph cells under control of ICOS identifies Sjögren's syndrome with ectopic germinal centres and MALT lymphoma. Annals of the rheumatic diseases 2020 (PMID 32963045)
